G05850WN
Homo sapiens, Harmonizome dataset GlyGen Glycosylated Proteins

Link: https://glygen.org/glycan/G05850WN
Set type: glycan
Association: protein-ligand (chemical) associations curated from protein association studies
Measurement: association by literature curation

Genes (10):
- IGHE (immunoglobulin heavy constant epsilon)
- IGHG1 (immunoglobulin heavy constant gamma 1 (G1m marker))
- IGHA1 (immunoglobulin heavy constant alpha 1)
- JCHAIN (joining chain of multimeric IgA and IgM)
- IGHG2 (immunoglobulin heavy constant gamma 2 (G2m marker))
- IGHG3 (immunoglobulin heavy constant gamma 3 (G3m marker))
- IGHM (immunoglobulin heavy constant mu)
- FSHB (follicle stimulating hormone subunit beta)
- IGHG4 (immunoglobulin heavy constant gamma 4 (G4m marker))
- IGHA2 (immunoglobulin heavy constant alpha 2 (A2m marker))
